Organism: Homo sapiens
Source: DIANA-TarBase v9

Targets supported by HITS-CLIP (136):
AMOTL2, ANKRD50, ARHGAP1, ATXN1, AUTS2, BPTF, CACTIN, CAMKV, CAND1, CASK, CDC37L1, CELSR2, CEP250, CERS6, CHD7, CIRBP, CNBP, CNN3, COL1A1, CSTF2, DCAF12, DCTN4, DDX42, DNM1L, DOP1A,
EDEM3, EFNB2, EIF3E, EIF3H, ELAPOR2, ELAVL3, ENSG00000272772, ENSG00000273398, ENSG00000291303, EPC2, ETFBKMT, EVL, EXOC6, FAM117B, FAT4, FOXP1, FUS, GATAD2B, GPI, GPRIN1, HACD3, HDLBP, HNRNPK, HNRNPUL2, JAK1,
KDM2B, KLHL11, KMT2C, LARP1, LRP1B, LRRC7, MADD, MAP1B, MED13, MED25, MET, MFN1, MGAT4A, MIER2, MYO1D, NCKAP1, NEGR1, NELL2, NHLRC2, NOLC1, NRBF2, NRDC, NRXN1, OAZ1, PAIP2B,
PAM, PDGFA, PDK4, PDS5A, PDZD2, PEX5L, PHACTR3, PHAX, PHC3, PLK2, PLXNC1, POLA1, POSTN, POU3F2, PPP1R15B, PPP3R1, PRRC2B, PRSS2, PTK2, RACK1, RBM33, RBM5, RBM6, RILPL1, ROBO1,
RPL36AL, RPN2, RTN4RL1, SALL1, SCML2, SERBP1, SH3RF1, SKP1, SLC10A7, SLC16A7, SLC17A7, SLC22A17, SMC3, SMURF2, SOX11, SP4, SPEN, ST8SIA4, TAF11, TENM4, TGFB2, TLE4, TRIO, TRIP12, UBN1,
USO1, USP33, USP34, USP53, VPS37B, XPO5, YTHDF3, ZFYVE16, ZNF536, ZNF641, ZNRF3

Targets supported by HITS-CLIP, PAR-CLIP (12):
AP2B1, GSK3B, HSP90AA1, IGF1R, MBNL1, NF1, PAPOLA, RPL35A, SCN2A, TP53INP1, TRPS1, ZSWIM6

Targets supported by PAR-CLIP (251):
ABL2, ACIN1, ACTMAP, ADNP, AGO2, AGPAT5, AIMP2, AKAP5, AKIRIN1, ARL8A, ARPC2, ASXL1, ATF7IP, ATP6V1C1, ATP8B2, ATRN, ATXN1L, ATXN2L, B2M, BACH1, BBX, BICD2, BMI1, BPNT2, BUB1B,
CBX6, CCSER2, CD48, CDK2, CDKN1B, CDON, CELF1, CETN3, CHD9, CKAP2, COPS2, CPNE1, CREBL2, CRYBG3, CSDE1, CTCF, CXCL12, CYTH1, DAZAP2, DCLK1, DDB1, DDX17, DDX3Y, DEF8, DHRS7,
DYRK2, EFR3A, EID3, EIF2S2, EIF4E, ELAVL1, ELF1, ERO1A, FAM76B, FAR1, FASTK, FASTKD2, FBXO21, FBXO28, FGF2, FMR1, G3BP2, GEN1, GFM1, GLA, GNAI2, GNPDA2, GOLIM4, GORASP2, GRAMD1A,
H2BC5, HBE1, HNRNPD, HNRNPH1, HSPA5, HYCC2, IDH1, IKZF3, INKA2, IPMK, IPO7, JADE1, KDM2A, KDM5A, KDM5C, KDM7A, KIAA0232, KIF18B, KLHL18, KMT2A, KMT5B, KPNB1, LARP4B, LATS2, LGI2,
LRP12, LRRC4B, LRRC59, MAP3K1, MAP3K4, MARCHF7, MARCKS, MCL1, METTL2A, METTL2B, MIER1, MINDY3, MKNK2, MOB3A, MRPL30, MSH6, MSI2, MT-ND3, MT-ND6, MTHFD2, NAE1, NANP, NAP1L5, NAPG, NCOA2,
NDUFS1, NMT1, NR1D2, NRAS, NRBP1, NSL1, NUDT21, NUP155, NUP205, OAS2, OGA, PABPC1, PABPC3, PAFAH1B2, PARP1, PCBP2, PCGF5, PDGFC, PDIK1L, PIM2, PLAG1, PLEKHB2, POGZ, POLQ, POLR2J3,
POU2AF1, POU2F1, PPP3CA, PPP4R1, PRDX3, PRPF40A, PSIP1, PSMA1, PTBP1, PTCH1, PTGES3L-AARSD1, PTPRJ, PURA, QKI, QSER1, RAB14, RAB35, RAMAC, RASAL3, RB1, RBM27, RBMS2, RC3H1, RFX7, RMND5A,
RNF19A, RNF20, RORA, RPAP3, RPL36, RRM2, RSRC2, RUNX1T1, RXFP1, SAMD9L, SCAP, SEC23B, SEC24D, SECISBP2L, SERPINB9, SERTAD2, SETD5, SFPQ, SH2B3, SLC16A1, SLC35F2, SMARCA5, SNAPC3, SNRK, SNRPG,
SOD1, SPOPL, SRGN, ST6GAL2, STK38L, STK4, STOML2, SUDS3, SYNE2, SYPL1, TAOK1, TCEANC2, TDP2, TEX261, TMEM167A, TMTC3, TOM1L2, TRABD, TRAP1, TRIM46, TSFM, TXN2, TXNRD1, UBE2D3, UBR5,
VASH1, VGLL4, VKORC1L1, WDR20, WDR26, XIAP, YWHAH, YWHAZ, ZBED6, ZBTB20, ZBTB4, ZBTB43, ZC3H6, ZDHHC2, ZDHHC20, ZFR, ZFX, ZKSCAN1, ZMAT3, ZMYND8, ZNF266, ZNF518A, ZNF664, ZNF772, ZNF804B,
ZNF827

microRNA: hsa-miR-500b-5p
